Organism: Rattus norvegicus
Source: Rat Genome Database disease ontology annotations
Evidence codes: ISO sequence orthology

Genes annotated directly (1):
- Adgrg2 (adhesion G protein-coupled receptor G2): ISO from OMIM; ISO from ClinVar PMID:25741868

Disease: X-linked congenital bilateral absence of vas deferens
A congenital bilateral absence of vas deferens that has material basis in mutation in the ADGRG2 gene on chromosome Xp22.13.
Identifier: DOID:0111863
Synonyms: ADGRG2-RELATED CONDITION; CBAVDX; congenital bilateral aplasia of vas deferens, X-linked
Parent terms: is a congenital bilateral absence of vas deferens
